microRNA set: NONHSAG020169
Species: Homo sapiens
Database: miEAA, NPInter precursor

microRNAs (1):
hsa-mir-411
